Organism: Homo sapiens
Source: DGIdb

Targets (5):
- PTK2B (protein tyrosine kinase 2 beta): TTD
- JAK2 (Janus kinase 2): inhibitor; ChEMBL, GuideToPharmacology
- JAK3 (Janus kinase 3): inhibitor; ChEMBL, GuideToPharmacology, JAX-CKB, TTD, TdgClinicalTrial
- TYK2 (tyrosine kinase 2): inhibitor; ChEMBL, GuideToPharmacology
- JAK1 (Janus kinase 1): inhibitor; ChEMBL, GuideToPharmacology, JAX-CKB, TdgClinicalTrial

Compound: PEFICITINIB
